M1 macrophage, Retina
Mus musculus, CellMarker 2.0

Cell Ontology: CL:0000863
Papers: Neuroinflammation, Microglia and Implications for Retinal Ganglion Cell Survival and Axon Regeneration in Traumatic Optic Neuropathy. Frontiers in immunology 2022 (PMID 35309305)
Tissue: Retina
Condition: normal

Marker genes (5):
- Cd86 (CD86 antigen): experiment (PMID 35309305)
- Fcgr2b (Fc receptor, IgG, low affinity IIb): reported as CD32; experiment (PMID 35309305)
- IL-1β: experiment (PMID 35309305)
- Il6 (interleukin 6): experiment (PMID 35309305)
- TNF-α: experiment (PMID 35309305)
